Organism: Homo sapiens
Source: ChEA3 tissue library, retina
Content: genes co-expressed with the factor in samples of this tissue

Co-expressed genes (300):
CPA5, MMRN1, CYP3A4, MTND5P28, SCN11A, ZP2, TCP11, RP11-409K15.1, SPAG17, SMAD1, SORCS3, SETP17, NOSTRIN, PRDX2P4, KRT17P5, AC007253.1, OR2W2P, RP11-401G5.1, STOML3, RPL17P17, TCEAL4P1, RPL5P11, NMNAT1P4, KRTAP5-11, GLYAT,
CALCRL, WBP11P1, OR7E117P, RP5-1166A24.1, CT55, CFAP58, PRDM6, GVINP1, RP11-15P13.1, RP4-724P12.2, LYPLA2P3, DGKK, NPHS2, CTC-436K13.4, AC125634.1, KCNK10, FSCB, OR3D1P, SMIM23, IFNW1, GOLGA6L22, RP11-35D5.4, OR10A4, AC079987.2, RP11-434C1.5,
HPX, BUD31P1, AOC1, ROPN1, MTHFD2P2, CLEC5A, SLC22A16, OR1AB1P, RP11-115M14.1, KCNU1, RP11-793H13.12, AC010733.5, OR52H1, RP11-638L3.4, GAPDHP26, RP11-35N6.6, AC062016.2, OR52B4, OR8B6P, HSPD1P15, MTCO1P43, AP000445.2, RP11-338I24.1, RTKN2, OR56A1,
OR52E7P, FAM177B, TERF1P5, SSX7, OR5B2, KRT127P, MTND1P29, CMA1, AKR1C4, PRSS3P2, RP11-72M10.7, RP11-507A3.1, OR4D2, RP11-698E18.1, AC104843.4, SLC13A1, RP11-407P18.1, RP11-656G20.1, TRAV23DV6, OR7A1P, AC005477.1, OPALIN, OR52U1P, IGKV2-10, LCE6A,
OR8A1, OR4K17, NBPF13P, MTND4P5, RP11-1060J15.5, CTB-88F18.4, RP11-335L23.2, ECM1P2, IGHVII-40-1, IGHV3-32, CTD-2046J7.1, RP11-508N22.11, RP11-510P12.1, TPD52L3, OR52B2, RP11-693N9.1, AC007322.1, SNRPGP7, RP1-152L7.9, CTD-2623N2.3, MUSK, HNRNPA3P13, RP11-476J6.1, RP11-170L3.6, KLF18,
NARS1P2, GLYATL1B, RP11-692C24.3, AC010154.2, TMOD4, FAM197Y6, XXBAC-BPG13B8.11, RP5-859I17.2, OR5BK1P, SAPCD1, RP11-474L11.3, OR5M11, RP11-639F1.3, SLC4A1APP2, MESTP4, CLUHP2, RP11-468N14.3, RP11-627K11.5, IGLV4-3, NIP7P1, SAGE3P, CTC-447K7.1, RP1-272E8.1, BUB1P1, OR2J4P,
SLC25A36P1, RP11-707M1.9, RP11-701B6.1, ZNF736P5Y, RP11-756D7.1, OR56A5, TRDJ3, MTCO1P47, HNRNPA3P8, OR11J2P, NUP210P2, DAZ4, OFD1P11Y, RP11-216M21.8, GLRXP1, OR2W1, RBMY2EP, RP11-408E5.4, MTND1P16, MEIG1, OR4M2, OR1L3, OSTF1P1, OR8G1, RP11-483E23.2,
OR8K1, OR11K2P, ANGPT2, OR5G4P, RP11-234B24.5, RP11-454K7.2, TPO, SLC22A12, OR52X1P, RP11-44F14.4, TARDBPP1, TAL1, AP001342.1, GPX5, KB-1582A10.2, PATE1, RP11-747H12.1, CH17-164J11.1, AC073135.3, TSPY4, CYSLTR2, RP11-170L3.2, RP11-25D10.1, OR2Y1, RP11-962G15.2,
IGHV3-6, OR2G3, C1orf94, RP11-683L23.6, OR52M2P, CDH9, FDPSP6, MGAM, RP11-498E11.2, AC009313.2, USP17L5, CYP2AC1P, KRTAP4-6, RP11-601H16.1, MTND1P3, OR13C7, PDX1, AC018880.2, OR52B1P, TRAV26-2, SIGLECL1, OR52D1, OR4A4P, RP4-810F7.1, RP11-776A13.2,
OR9M1P, OR8D1, OR5B17, RP3-407E4.3, RP11-56P9.11, MTCYBP17, OR14J1, NMUR2, RP11-157L3.3, AC092013.1, IGHVII-31-1, OR56A3, CUL4AP1, ADGRE4P, OR5D17P, GAPDHP34, OR2T5, CTD-2272G21.3, RPS4XP9, RP11-61D1.2, IGHV3-50, RP11-11A9.1, ARF1P1, LGALS14, RP11-710N8.3,
THAP12P9, OR51F2, RP11-550A18.1, CT45A5, RP11-618I10.4, OR4A40P, OR51F4P, RP11-323C15.1, HBBP1, RP5-908D6.1, ACTR3BP1, IGKV3OR2-5, AC009091.1, OR11H1, DNAJB8, RP11-705C15.2, HSD3BP2, PPIP5K2, SNX19P1, OR4A42P, CH17-60O17.6, GAPDHP50, OR7E4P, ARB2BP, GS1-54N10.1,
AHCYP3, PTCD2P1, RP11-274E7.1, CTA-246H3.8, OR7E109P, LYG1, OR52A4P, HNRNPA1P24, OR5M10, RP11-793L10.1, AC006326.3, OR52E4, MTND1P24, HNRNPA1P74, AC074290.1, OR8U8, RP11-325K19.3, MTND6P16, AC062016.1, GTF2IP2, RFX4, RP11-986E7.2, CTD-2244C20.1, TRGV3, TRGJ1

Transcription factor: LEF1 (lymphoid enhancer binding factor 1)
